Organism: Saccharomyces cerevisiae S288C
Source: Saccharomyces Genome Database phenotype annotations

Genes whose perturbation gives this phenotype (1):
- GTR1 (Rag GTPase GTR1): activation, classical genetics, active GTP-bound mutant displays weak but significant autophagy in the presence of H2O2-induced oxid PMID:35158208; reduction of function, classical genetics, inactive GDP-bound mutant displays increased autophagy in the presence of H2O2-induced oxidative str PMID:35158208

Phenotype: autophagy: increased (hydrogen peroxide)
Parent terms: is a autophagy: increased
